Organism: Mus musculus
Source: Alliance of Genome Resources disease annotations
Evidence codes: IEA electronic annotation; TAS traceable author statement

Associated genes (1):
- Bpnt2 (3'(2'), 5'-bisphosphate nucleotidase 2): implicated, TAS (Bpnt2<tm1.2Aros>) PMID:30865697 | implicated via orthology, IEA based on BPNT2 (Hsa)

Disease: chondrodysplasia with joint dislocations gPAPP type
An osteochondrodysplasia characterized by prenatal onset of disproportionate short stature, shortening of the limbs, joint hyperlaxity and/or dislocations, micrognathia, cleft palate, brachydactyly, short metacarpals, supernumerary carpal ossification centers and dysmorphic facial features that has material basis in homozygous or compound heterozygous mutation in the IMPAD1 gene on chromosome 8q12.
Identifier: DOID:0112224
Synonyms: BPNT2-RELATED CONDITION; GPAPP deficiency
Parent terms: is a autosomal recessive disease; is a osteochondrodysplasia; is a Joint Instability
